GO term: tryptophanyl-tRNA aminoacylation
Species: Schizosaccharomyces pombe
Database: Gene Ontology annotations
Description: The process of coupling tryptophan to tryptophanyl-tRNA, catalyzed by tryptophanyl-tRNA synthetase. The tryptophanyl-tRNA synthetase is a class-I synthetase. The activated amino acid is transferred to the 2'-OH group of a tryptophan-accetping tRNA. The 2'-O-aminoacyl-tRNA will ultimately migrate to the 3' position via transesterification.
Identifier: GO:0006436
Parent terms: is a tRNA aminoacylation for protein translation
Child terms with annotated genes: mitochondrial tryptophanyl-tRNA aminoacylation (1)
Aspect: biological process
Evidence codes: IBA biological aspect of ancestor; IEA electronic annotation

Genes annotated directly (2):
- msw1 (tryptophan--tRNA (Trp) ligase Msw1): involved in, IEA
- wrs1 (tryptophan-tRNA ligase Wrs1): involved in, IEA; IBA
